Organism: Homo sapiens
Source: Rat Genome Database Pathway Ontology annotations
Evidence codes: TAS traceable author statement

Genes annotated directly (28):
- CXXC1 (CXXC finger protein 1): TAS PMID:23697932
- DNMT1 (DNA methyltransferase 1): TAS PMID:22770212; TAS PMID:24825349
- DNMT3A (DNA methyltransferase 3 alpha): TAS PMID:22770212; TAS PMID:24825349
- DNMT3B (DNA methyltransferase 3 beta): TAS PMID:22770212; TAS PMID:24825349
- EBF1 (EBF transcription factor 1): TAS PMID:24825349
- KDM2A (lysine demethylase 2A): TAS PMID:23697932
- KDM2B (lysine demethylase 2B): TAS PMID:23697932
- KMT2A (lysine methyltransferase 2A): TAS PMID:23697932
- KMT2C (lysine methyltransferase 2C): TAS PMID:23697932
- MBD1 (methyl-CpG binding domain protein 1): TAS PMID:23324617
- MBD2 (methyl-CpG binding domain protein 2): TAS PMID:23324617
- MBD4 (methyl-CpG binding domain 4, DNA glycosylase): TAS PMID:23324617
- MECP2 (methyl-CpG binding protein 2): TAS PMID:23324617
- NANOG (Nanog homeobox): TAS PMID:24825349
- OGT (O-linked N-acetylglucosamine (GlcNAc) transferase): TAS PMID:24825349
- PPARG (peroxisome proliferator activated receptor gamma): TAS PMID:24825349
- PRDM14 (PR/SET domain 14): TAS PMID:24825349
- SIN3A (SIN3 transcription regulator family member A): TAS PMID:24825349
- SPI1 (Spi-1 proto-oncogene): TAS PMID:24825349
- TET1 (tet methylcytosine dioxygenase 1): TAS PMID:22770212; TAS PMID:24825349
- TET2 (tet methylcytosine dioxygenase 2): TAS PMID:22770212; TAS PMID:24825349
- TET3 (tet methylcytosine dioxygenase 3): TAS PMID:22770212; TAS PMID:23697932; TAS PMID:24825349
- UHRF1 (ubiquitin like with PHD and ring finger domains 1): TAS PMID:23324617
- UHRF2 (ubiquitin like with PHD and ring finger domains 2): TAS PMID:23324617
- ZBTB33 (zinc finger and BTB domain containing 33): TAS PMID:23324617
- ZBTB38 (zinc finger and BTB domain containing 38): TAS PMID:23324617
- ZBTB4 (zinc finger and BTB domain containing 4): TAS PMID:23324617
- ZFP57 (ZFP57 zinc finger protein): TAS PMID:23324617

Pathway: DNA modification pathway
DNA modification is a component of the chromatin modification pathway. At least four DNA modification types are known. The modifications are recognized by specific readers and removed by eraser enzymes.
Identifier: PW:0001340
Parent terms: is a chromatin modification pathway; part of S-adenosylmethionine homeostasis pathway
Child terms with annotated genes: altered DNA modification pathway (1)
